# mmu-miR-805

Organism: Mus musculus
Source: RegNetwork

Targets (164):
1700010I14Rik, 4930447C04Rik, Aadat, Acyp2, Amtn, Anapc5, Ap4e1, Arg2, Asb5, Atp10b, Atp11a, Atp2b2, BC017612, Bex1, Borcs6, Brpf1, C87414, Capstert, Casq2, Ccdc178, Ccdc32, Ccne1, Cct6b, Cd1d2, Cd82,
Cfl2, Clk4, Clmp, Cnih1, Col2a1, Col5a2, Cpxcr1, Crh, Crisp4, Crls1, Ctnnd2, Ctss, Cutc, Dbi, Dclk1, Dennd4c, Desi2, Dnaja3, Dnajb2, Dpp9, Dsc1, Dst, Duxbl, Ebf4, Eif2ak3,
Enpp2, Epb41, Erg28, Etfa, Fam20b, Fasl, Fgf14, Fgf16, Fn1, Galnt5, Gm11426, Gm16497, Gnai1, Gnptg, Hnrnpc, Hnrnpd, Hoxa1, Hsd3b5, Icam1, Il12b, Il3, Itfg1, Izumo1, Jcad, Kcnb2,
Kctd8, Kif2a, Klra2, Lamtor3, Larp4, Lin9, Lpar1, Lrp2bp, Lrrk2, Mapkapk3, Mbtps2, Melk, Mix23, Mobp, Mrps30, Mtss1, Mypop, Naa25, Ndufb4, Nedd9, Neurod1, Ngrn, Niban1, Nr1h4, Nrep,
Nrg1, Nsd3, Nsfl1c, Opalin, Opcml, Parpbp, Pcdh15, Pdilt, Pdk3, Pef1, Penk, Pex7, Pfdn4, Picalm, Plch1, Plekhs1, Pltp, Pon1, Ppp2ca, Ppp4r3b, Proser1, Prr14, Ptprr, Rab38, Rad51c,
Rasa2, Ric1, Rnf34, Rsph3a, Rsph3b, Samd9l, Schip1, Scn3a, Septin6, Sh3d19, Sh3gl3, Sis, Slc35a2, Slc6a14, Sp100, Sptbn1, St6galnac3, Stat2, Stx16, Stxbp5, Tbx22, Tceal6, Tcof1, Trim62, Trpc1,
Ttbk2, Ttc5, Vegfd, Wsb1, Xlr4b, Ythdf2, Yy1, Zbtb1, Zbtb8a, Zfp326, Zfp91, Zic3, Zmpste24, Zw10
